GO term: histone H2A acetyltransferase activity
Species: Candida parapsilosis CDC317
Database: Gene Ontology annotations
Description: Catalysis of the reaction: acetyl-CoA + histone H2A L-lysine = CoA + histone H2A N6-acetyl-L-lysine.
Identifier: GO:0043998
Synonyms: H2A histone acetylase activity; H2A histone acetyltransferase activity; H2A histone lysine N-acetyltransferase activity
Parent terms: is a histone acetyltransferase activity
Aspect: molecular function
Evidence codes: IEA electronic annotation

Genes annotated directly (1):
- CPAR2_301830 (GNAT family N-acetyltransferase): enables, IEA
